regulation of intrinsic apoptotic signaling pathway by p53 class mediator
Rattus norvegicus, Gene Ontology annotations

Any process that modulates the frequency, rate or extent of intrinsic apoptotic signaling pathway by p53 class mediator.

Identifier: GO:1902253
Synonyms: regulation of intrinsic apoptotic signaling pathway by signal transduction by p53 class mediator
Parent terms: is a regulation of signal transduction by p53 class mediator; is a regulation of intrinsic apoptotic signaling pathway
Regulates: regulates intrinsic apoptotic signaling pathway by p53 class mediator
Child terms with annotated genes: regulation of intrinsic apoptotic signaling pathway in response to DNA damage by p53 class mediator (17); regulation of intrinsic apoptotic signaling pathway in response to osmotic stress by p53 class mediator (3); negative regulation of intrinsic apoptotic signaling pathway by p53 class mediator (24); positive regulation of intrinsic apoptotic signaling pathway by p53 class mediator (13)
Aspect: biological process
Evidence codes: ISO sequence orthology

Genes annotated directly (2):
- Tp53 (tumor protein p53): acts upstream of or within, ISO
- Ankrd2 (ankyrin repeat domain 2): acts upstream of or within, ISO

Further genes annotated to more specific terms (39):
- Sirt1 (sirtuin 1)
- Pttg1ip (PTTG1 interacting protein)
- Rpl26 (ribosomal protein L26)
- Myc (MYC proto-oncogene, bHLH transcription factor)
- Usp15 (ubiquitin specific peptidase 15)
- Mir21 (microRNA 21)
- Knl1 (kinetochore scaffold 1)
- Cd74 (CD74 molecule)
- Ppef1 (protein phosphatase with EF-hand domain 1)
- Bdkrb2 (bradykinin receptor B2)
- Rps7 (ribosomal protein S7)
- Ell3 (elongation factor for RNA polymerase II 3)
- Rrn3 (RNA polymerase I transcription factor RRN3)
- Tp53bp1 (tumor protein p53 binding protein 1)
- Atad5 (ATPase family, AAA domain containing 5)
- Mdm2 (MDM2 proto-oncogene)
- Ubb (ubiquitin B)
- Kdm1a (lysine demethylase 1A)
- Steap3 (STEAP3 metalloreductase)
- Marchf7 (membrane associated ring-CH-type finger 7)
- Triap1 (TP53 regulated inhibitor of apoptosis 1)
- Mdm4 (MDM4 regulator of p53)
- Msx1 (msh homeobox 1)
- Zfp385a (zinc finger protein 385A)
- Muc1 (mucin 1, cell surface associated)
- Hnrnpk (heterogeneous nuclear ribonucleoprotein K)
- Armc10 (armadillo repeat containing 10)
- Cep63 (centrosomal protein 63)
- Rrm2b (ribonucleotide reductase regulatory TP53 inducible subunit M2B)
- Bcl2l12 (Bcl2 like 12)
- Mir186 (microRNA 186)
- Tp73 (tumor protein p73)
- Tifab (TIFA inhibitor)
- Mif (macrophage migration inhibitory factor)
- Sh3glb1 (SH3 domain -containing GRB2-like endophilin B1)
- Cd44 (CD44 molecule)
- Eif5a (eukaryotic translation initiation factor 5A)
- Prkn (parkin RBR E3 ubiquitin protein ligase)
- Pdcd5 (programmed cell death 5)
